COPS3
Homo sapiens, Enrichr library BioPlex 2017

Set type: proteins that physically interact with the named protein or belong to its complex
Resource: http://bioplex.hms.harvard.edu/

Genes (27):
APBB3, APPBP2, BTBD1, BTBD2, COPS2, COPS4, COPS5, COPS6, COPS7A, COPS7B, COPS8, COPS9, CUL2, CUL3, CUL4A, CUL4B, DCAF11, DCAF4, DET1, FBXL14, FBXL5, FBXO7, FEM1B, GPS1, HBB,
KLHL10, LRR1
